Organism: Homo sapiens
Source: DSigDB
Evidence: PubChem bioassay activity

Targets (31):
- TDP1 (tyrosyl-DNA phosphodiesterase 1): Potency 0.0092 uM; Potency 0.13 uM
- SMAD3 (SMAD family member 3): Potency 0.2818 uM
- CHRM4 (cholinergic receptor muscarinic 4)
- CCR6 (C-C motif chemokine receptor 6)
- GLP1R (glucagon like peptide 1 receptor): Potency 7.9433 uM
- NR5A1 (nuclear receptor subfamily 5 group A member 1)
- PRNP (prion protein (Kanno blood group))
- KAT2A (lysine acetyltransferase 2A): Potency 12.5893 uM
- DRD3 (dopamine receptor D3)
- IDH1 (isocitrate dehydrogenase (NADP(+)) 1): Potency 0.0411 uM
- TACC3 (transforming acidic coiled-coil containing protein 3)
- IL1B (interleukin 1 beta)
- EHMT2 (euchromatic histone lysine methyltransferase 2): Potency 1.122 uM
- ARNT (aryl hydrocarbon receptor nuclear translocator)
- GMNN (geminin DNA replication inhibitor): Potency 6.5131 uM
- OPRM1 (opioid receptor mu 1)
- NR5A2 (nuclear receptor subfamily 5 group A member 2)
- CXCR6 (C-X-C motif chemokine receptor 6)
- PRMT1 (protein arginine methyltransferase 1)
- VDR (vitamin D receptor): Potency 22.3872 uM
- HCRTR1 (hypocretin receptor 1)
- NR2E3 (nuclear receptor subfamily 2 group E member 3)
- OPRD1 (opioid receptor delta 1)
- PAX8 (paired box 8)
- APLNR (apelin receptor)
- GFER (growth factor, augmenter of liver regeneration): AC50_uM 0.432 uM
- HSP90AA1 (heat shock protein 90 alpha family class A member 1): AC50_uM 1.008 uM
- NR2F2 (nuclear receptor subfamily 2 group F member 2)
- MITF (melanocyte inducing transcription factor)
- MCL1 (MCL1 apoptosis regulator, BCL2 family member)
- ATXN2 (ataxin 2): Potency 0.3162 uM

Compound: pyrithione
